# GOMF_ALDEHYDE_DEHYDROGENASE_NAD_P_PLUS_ACTIVITY

Organism: Homo sapiens
Source: MSigDB 2026.2.Hs, GO molecular function

aldehyde dehydrogenase [NAD(P)+] activity

Members (25):
- ALDH3B1 (aldehyde dehydrogenase 3 family member B1)
- ALDH7A1 (aldehyde dehydrogenase 7 family member A1)
- ALDH1B1 (aldehyde dehydrogenase 1 family member B1)
- ALDH1A3 (aldehyde dehydrogenase 1 family member A3)
- ALDH4A1 (aldehyde dehydrogenase 4 family member A1)
- ALDH9A1 (aldehyde dehydrogenase 9 family member A1)
- AKR1B1 (aldo-keto reductase family 1 member B)
- ALDH3B2 (aldehyde dehydrogenase 3 family member B2)
- AKR1C3 (aldo-keto reductase family 1 member C3)
- ALDH1A2 (aldehyde dehydrogenase 1 family member A2)
- ALDH1L1 (aldehyde dehydrogenase 1 family member L1)
- ALDH8A1 (aldehyde dehydrogenase 8 family member A1)
- ALDH2 (aldehyde dehydrogenase 2 family member)
- ALDH3A1 (aldehyde dehydrogenase 3 family member A1)
- ALDH1A1 (aldehyde dehydrogenase 1 family member A1)
- ALDH1L2 (aldehyde dehydrogenase 1 family member L2)
- AKR1B10 (aldo-keto reductase family 1 member B10)
- AKR1C4 (aldo-keto reductase family 1 member C4)
- ALDH16A1 (aldehyde dehydrogenase 16 family member A1)
- ALDH3A2 (aldehyde dehydrogenase 3 family member A2)
- ADH4 (alcohol dehydrogenase 4 (class II), pi polypeptide)
- ADH5 (alcohol dehydrogenase 5 (class III), chi polypeptide)
- HSD17B13 (hydroxysteroid 17-beta dehydrogenase 13)
- ALDH5A1 (aldehyde dehydrogenase 5 family member A1)
- RDH11 (retinol dehydrogenase 11)

Exact source: GO:0004030
